respiratory electron transport chain
Pseudomonas aeruginosa PAO1, Gene Ontology annotations

A process in which a series of electron carriers operate together to transfer electrons from donors such as NADH and FADH2 to any of several different terminal electron acceptors to generate a transmembrane electrochemical gradient.

Identifier: GO:0022904
Synonyms: electron transfer
Parent terms: is a electron transport chain; part of cellular respiration
Child terms with annotated genes: anaerobic electron transport chain (5); aerobic electron transport chain (6); ATP synthesis coupled electron transport (8)
Aspect: biological process
Evidence codes: IBA biological aspect of ancestor; IEA electronic annotation

Genes annotated directly (1):
- nuoD (NADH:-quinone oxidoreductase subunit C/D): involved in, IBA; IEA

Genes annotated directly: involved in, IEA (13):
nqrB, PA0521, fdnI, PA4883, PA2953, PA0918, PA4430, PA2936, cyoC, nqrE, PA3575, coIII, PA0422

Genes annotated directly: involved in, IBA (14):
norB sdhB nuoN PA4133 ccoN2 nuoG nuoE cyoB coxA PA0317 PA4140 ccoN1 PA1416 PA1856

Further genes annotated to more specific terms (14):
cioA narG nuoL PA1056 cioB nuoM cyoA narI coxB cyoD napC nuoK narH ccpA
